CORIN (Homo sapiens): relations recorded in curated interaction databases

CORIN interacts with AQP6 (IntAct/BioGRID) [PMID 32296183]; CLDN5 (IntAct/BioGRID) [PMID 32296183]; EMP1 (IntAct/BioGRID) [PMID 32296183]; GPX8 (IntAct/BioGRID) [PMID 32296183].